# TCF7L2 (transcription factor 7 like 2)

Organism: Homo sapiens
Source: ChEA3, Enrichr query co-occurrence library
Content: the 300 genes that most often appear with the factor in gene lists submitted for enrichment analysis

Co-occurring genes (298):
NCOA3, FOXP1, NFIB, TCF7L2, EGR1, PXDN, PIK3R1, SMAD3, JUN, FOS, HHAT, BCL11A, NFIA, DUSP6, KLF4, BHLHE40, ZFP36L1, FGFR1, HOOK2, CCND1, CREBBP, LRIG1, PTEN, ZFHX3, EP300,
MYC, DLEC1, FOXO1, NAV2, DDR2, TBL1XR1, CD44, CDKN1A, THBS1, ARID1B, PLPP3, ATP1B1, ZFP36L2, CTNNB1, KLF6, TRIO, RORA, RUNX1, MED13L, VEGFA, TNRC6B, IGF1R, ID2, GATD3, PBX1,
MEF2C, AHNAK, EGFR, AXL, FN1, ETS1, LPAR1, SGK1, TXNIP, SOX9, DNMT3A, TGFBR2, AURKB, NUAK1, SOX4, ARID5B, FGFR2, NCOR2, EPAS1, BCL6, LPP, FLNB, CTDSP2, ANK2, DUSP12,
PRKCSH, ZBTB20, NR2F2, ITGA6, CCND2, GSN, JARID2, PRKCA, ANKRD11, MYH10, KMT2C, NR3C1, KDM6B, ABCA1, ID3, IRS2, ADD3, STAT1, DPYSL2, ZMIZ1, TEAD1, TRAF3, PIGU, FOSL2, CHD2,
VCAN, ATF3, NR4A2, FYN, MEIS1, STAT3, PLPPR3, PALLD, TNS1, CXCL12, APP, PTP4A3, VIM, PKN1, RHOB, DST, JAG1, KAT2B, PRNP, NOTCH2, NFIX, TGFBR3, MAF, ERBIN, TNS3,
NOTCH1, JUP, ABLIM1, CEBPB, MARCKS, ITM2C, SDC4, ZEB2, SRCAP, PDPK1, JUNB, FOXO3, GJA1, TIMP3, EBF1, SMARCA2, KMT2E, HIF1A, MRTFA, POLR1G, PRDM1, PHLDA1, BCL2, KDM5B, GLUL,
MEIS2, CADM1, TGIF1, ANXA2, DDIT4, RREB1, DAPK1, ARID1A, FAT1, RGS2, CHEK2, SMARCA4, NDRG1, SMAD7, MAFB, MYOF, CDK6, BTG1, MYO10, CUX1, WDFY3, TPM1, NRP1, SERPINB8, RERE,
ANXA1, CD9, ARHGAP5, GSE1, IRF1, NFKBIA, ETS2, SPARC, SASH1, CITED2, ID1, LEF1, AUTS2, CALD1, MXI1, RND3, RXRA, TINAGL1, GATA3, CRIM1, C1D, NEDD9, PTCH1, FNDC3B, DAB2,
EFNA5, SULF2, CCN1, EFNB2, SVIL, CTBP2, LMNA, NEDD4L, SPRY2, TCF7L1, TIMP2, ZFP36, TGFB2, RBMS1, NR3C2, RIN2, TCF12, UTRN, LGALS3, DNPEP, EMP1, BTG2, HOOK1, ATXN1, PFKFB3,
ANK3, AKAP13, MBNL1, DUSP5, RARA, NFE2L2, PPARG, TRIB1, EZR, NELL2, MTUS1, COL1A1, GADD45B, SOCS3, ADGRL2, CNTN1, RNASE12, DYRK1A, NRIP1, DOCK5, LIMA1, GSK3B, PTPRM, EPHA4, MECOM,
ITGB5, NFKB1, FZD7, CAV1, MEF2A, ADM, LDLR, TLE4, TSC22D1, CCN2, SLC2A1, TGM2, IL6ST, SRRM2, ENC1, RUNX2, IRS1, ETV6, FANCA, CXCR4, CHD7, MYLK, GNAS, TLE3, EFNA2,
ETV5, ACTN1, PRKCE, PLEC, LIFR, CAPN2, MET, ABR, TRPS1, CELF2, PARD3, LPL, CELSR1, JUND, CLU, ALCAM, IER3, TGFBI, HMOX1, ZEB1, SORBS1, PTPRF, KLF5
